Organism: Homo sapiens
Source: Gene Ontology annotations
Aspect: molecular function
Evidence codes: IBA biological aspect of ancestor; IEA electronic annotation; ISS sequence or structural similarity

Genes annotated directly (1):
- CDKAL1 (CDKAL1 threonylcarbamoyladenosine tRNA methylthiotransferase): enables, IEA; ISS; IBA

GO term: tRNA (N(6)-L-threonylcarbamoyladenosine(37)-C(2))-methylthiotransferase activity
Catalysis of the reaction: N(6)-L-threonylcarbamoyladenosine(37) in tRNA + [sulfur carrier]-SH + AH2 + 2 S-adenosyl-L-methionine = 2-methylsulfanyl-N(6)-L-threonylcarbamoyladenosine(37) in tRNA + [sulfur carrier]-H + 5'-deoxyadenosine + L-methionine + A + S-adenosyl-L-homocysteine + 2 H+.
Identifier: GO:0035598
Synonyms: N6-threonylcarbomyladenosine methylthiotransferase activity; t6A methylthiotransferase activity
Parent terms: is a methylthiotransferase activity; is a catalytic activity, acting on a tRNA
